GO term: smooth muscle cell differentiation
Species: Homo sapiens
Database: Gene Ontology annotations
Description: The process in which a relatively unspecialized cell acquires specialized features of a smooth muscle cell; smooth muscle lacks transverse striations in its constituent fibers and are almost always involuntary.
Identifier: GO:0051145
Synonyms: nonstriated muscle cell differentiation
Parent terms: is a muscle cell differentiation
Child terms with annotated genes: enteric smooth muscle cell differentiation (1); vascular associated smooth muscle cell differentiation (15)
Aspect: biological process
Evidence codes: IBA biological aspect of ancestor; IDA direct assay; IEA electronic annotation; IMP mutant phenotype; ISS sequence or structural similarity; NAS non-traceable author statement

Genes annotated directly (8):
- GATA6 (GATA binding protein 6): involved in, IMP PMID:17626241
- MRTFB (myocardin related transcription factor B): involved in, IBA
- TBX18 (T-box transcription factor 18): acts upstream of or within, ISS
- MYOCD (myocardin): involved in, IMP PMID:14970199; IDA PMID:15907818; IBA; IEA
- ITGA8 (integrin subunit alpha 8): involved in, IEA
- MRTFA (myocardin related transcription factor A): involved in, IMP PMID:14970199; IBA
- HEY2 (hes related family bHLH transcription factor with YRPW motif 2): involved in, NAS PMID:10692439
- MEF2C (myocyte enhancer factor 2C): involved in, ISS

Further genes annotated to more specific terms (13):
NOTCH1, EFEMP2, MIR145, MESP1, RAMP2, ADM, HES1, EDNRA, EDNRB, APLNR, QKI, ENG, VEGFA
